Organism: Homo sapiens
Source: ChEA3 tissue library, adipose
Content: genes co-expressed with the factor in samples of this tissue

Co-expressed genes (300):
ZNF823, PPP1R36, ZMAT2, PSME1, KIF17, MAT2B, ZCWPW1, ZNF833P, TRPC3, LYLDT1, RP11-793H13.10, SLC6A2, LOC102724594, BST2, MAGOH, RP11-1365D11.1, CRACDL, SDCBP, RPS16, OVGP1, CBY1, CTNNBL1, EPX, ZIM2, RHOA,
BMX, RBM11, PCTP, EIF2B4, NSMCE1, RALB, TMEM219, RPGR, FCN3, RBAK-RBAKDN, RAP1A, ALDH3A1, AKAP8, CUTC, TMEM59, EIF1, PIWIL4, PKIG, CATSPER3, ZNF502, RNF183, ARPC4-TTLL3, GFRA3, ASB9, RP3-369A17.6,
CTD-2026G22.1, MAEL, CIRBP, RP11-169K16.8, TCN1, GABRD, WFDC9, KRT17P5, C6orf118, MPO, AC002985.3, PTPRA, RP5-874C20.8, KHK, SPEM1, CASC3, NLRP6, VWA2, TSKS, PYDC1, CD177, CPSF4L, MROH2B, NT5C3AP1, TNNT3,
MTMR14, GOLGA8K, ZNF223, CFAP61, PHF7, ZBTB49, NAE1, TESC, MYL6, ZNF30, CD81, USP39, ZHX1-C8orf76, PTPN5, RP11-343C2.11, RIBC1, DNAAF11, ART5, MBIP, APOBEC3H, CANX, MTM1, PDE9A, C11orf52, ANGPTL5,
RPL28, DHX40P1, LETMD1, UROD, KAT5, PABIR2, PRRG2, PDE2A, TOR1AIP1, PRIMPOL, MIER1, KRABD4, TTLL10, AIMP1, SHLD1, SH2D2A, YWHABP2, TDRKH, GYPA, GMDS, SKOR1, VASP, PMF1-BGLAP, EBF3, SLC35D2,
SAXO4, YBX3, PTPRN2, GKAP1, AQP7P3, GAL3ST1, CXCL13, MTIF3, SPMIP6, TMIGD3, STX4, CREB3L4, AC074141.1, TBATA, C8G, RASAL1, ZNF18, MTCP1, SH2D4B, PARP16, SPRY2, BEND7, ING4, FUBP3, ABLIM2,
SETD3, FXYD6-FXYD2, CCDC47, ZNF133, AC008074.1, PRPH, CCNP, DDX23, NUB1, WSCD1, WASHC3, RAD17, RHOC, CALCOCO2, LRRC23, STX18, EBF4, NSMCE2, CHURC1-FNTB, TMEM176B, INMT-MINDY4, NIPSNAP3B, PRUNE1, ANP32B, AGMO,
VPS26A, LARP7, FBXL5, ADAMDEC1, ZNF25, HNRNPDL, REM1, ENTPD3, TNFRSF8, ZFP69, TDRD10, RP11-159D12.5, PSMC3IP, LAMTOR2, PCGF2, ZNF143, FRA10AC1, NRG2, SNRPD2, SF3B2, THUMPD2, IFI27, CIDEA, TRAIP, LDB2,
CD79B, NSMCE4A, SLC8A3, SLC37A1, AKAP7, LRRC34, ZNF182, MBD2, ZSWIM5, S100A6, BATF, ELL3, CCDC25, PARN, TMEM62, RAD23A, ALKAL2, DBNDD2, KCNJ8, NUBP1, TRA2A, TSLIG2, SSRP1, ZNF530, DYNC1I1,
HERC5, RP11-578F21.6, PRPF6, SHF, TMEM258, MYRIP, ZBTB14, RBM17, JAKMIP3, NAP1L1, EPHX2, IGLV8-61, PIP4P2, IMPACT, ABCB7, AIF1L, CCDC191, ZNF846, NAP1L4, OPTN, NAALADL1, MAP7D1, NUP107, CMTR1, BECN1,
RNF135, AIRE, CEACAM5, HAUS8, ABC12-47964100C23.1, PARD6A, MST1R, GLE1, PMM1, CD1D, INTS14, CD244, KLHDC1, SAAL1, WBP4, N4BP2L1, TRIM34, PRMT2, SPAG7, TMEM87A, CATSPER2P1, HHEX, MTA3, DHRS12, TUT1,
TPRKB, THRAP3, AC002310.11, SLC35A1, LIPT2, APOC3, LY75-CD302, PIH1D1, AQP7P2, SETD4, CYYR1, ZNF410, HAAO, DCTN2, CSDE1, FABP4, ZNF569, IRAG2, MANBAL, ZNF700, FSAF1, HSF2BP, RSPO2, SH3BP5, PHOSPHO2

Transcription factor: ZNF34 (zinc finger protein 34)
